# negative regulation of gene silencing by RNA (GO:0060967)

Organism: Drosophila melanogaster
Source: FlyEnrichr library GO Biological Process GeneRIF
Set type: genes linked to the term through PubMed papers that mention both

Genes (17):
ato, Cbl, CG3632, Clk, CrebA, Dop1R2, dpp, eya, Fur1, hpo, Myc, pbl, Pkn, puff, Sik2, Sik3, Sirt1
